ZKSCAN3 (zinc finger with KRAB and SCAN domains 3)
Homo sapiens, ChEA3 tissue library, brain

Content: genes co-expressed with the factor in samples of this tissue

Co-expressed genes (300):
RP11-19P22.6, RP11-388K12.3, SACK1F, ASB3, F2RL3, GALR1, ZC3H11D, TCF23, TNFRSF9, SOX11, TRA2A, AL365202.1, LDHAL6CP, RP5-1000K24.2, RP11-286N22.8, PTBP2, IKZF3, KCNK6, CLN5, HTN1, MTPAP, CCL28, CYSLTR1, SLC30A2, PARP15,
MMS22L, RP11-515E23.1, RDH16, CCDC122, ARID2, ZNF549, TCAF2, PTPN7, CFAP69, NIBAN3, FCAR, HELB, RP13-395E19.2, C1orf56, KLRD1, EIF4E, SEC14L6, KIR3DX1, RP11-307A17.2, PAN3, TMEM212, USHBP1, SNX29P2, ZNF286A, OCLN,
ORC4, NANOG, RP11-153M7.3, RP11-749H20.3, TECRL, STRN3, RPL23AP31, TLCD2, ZNF665, EYS, ODR4, MRPL42, PCDHA4, DUOX2, GABPB2, SLFN12L, RP11-10O17.1, C4orf36, ZNF891, ACSM2A, DAAM1, LSM5, RP11-386I23.1, SHISAL2A, TMEM236,
ARHGAP15, TOR1AIP2, LRRC74B, ZNF793, MORC4, PDE6A, ZBTB8B, PINLYP, INTS6, SPATA6L, LINC02898, ADH4, C5AR2, RANBP17, CSNK1A1, GTF2IP7, SERPINA10, ANKRD10, RP11-568K15.1, RASEF, HCAR1, LCLAT1, ZNF121, OPRM1, SPN,
NXNL2, CRX, MYLK3, RP11-484L7.2, LSM12, TOB1, PLA2G2D, MDM4, CYP4F8, GADL1, SLC22A25, RP11-526A4.1, ATP6V0D2, KYNU, RNF125, ZNF570, ZNF785, TBC1D32, ANP32E, MTF2, ADGRF1, SLC25A45, CNOT2, CA5B, PIGR,
UGT1A1, SAR1A, OPHN1, CASP10, TOGARAM2, CNOT9, RO60, ACOT11, TSLIG3C, PHIP, ALPK1, PRRG4, IL12RB1, AKR1B15, CTD-2554C21.2, C1orf167, TMPRSS4, GGT6, POTEC, PKD1L2, AMD1P4, RSPRY1, CASP14, TMEM182, RGPD5,
TLK1, AC156455.2, ATP10B, HTN3, NCKAP1L, NUDT19, C2orf81, EPPIN, TPH2, OLA1P3, TRAPPC3L, SLC9A4, ATF6, CA5A, ACSM2B, SIGLEC10, RAB3D, ZNF101, CPN2, AP002962.1, MYOM3, CYP3A5, HNRNPA1P54, PLIN5, FBXO48,
COX6B2, DSG3, IYD, CTCFL, PCDHB13, ZNF562, EFCAB3, ZNF587, DELEC1, AASS, HSD17B2, AC109486.1, MEIOC, NOX5, TMEM209, RPS6KA5, RP11-252A24.2, SPTLC3, TTC22, POLR2J3, REXO1L1P, IAH1, SKIDA1, RBM28, THUMPD1,
WDPCP, SBNO1, ZNF969P, SINHCAF, L2HGDH, ZNF154, KCNA7, KCNMB1, TMEM33, CCDC169, KCNE4, TNRC6B, MTO1, ARGFXP2, WFDC1, THRAP3, CDKAL1, TMEM154, ITK, CHRNA2, PATE4, OR1J1, ZC3H12D, SKIL, PCBD2,
TEX35, ZNF519, ZNF814, PTGIR, RP11-536C10.3, ACER1, OR7D2, ZNF626, PCDHGA8, TMEM41B, CABP4, RP11-124L9.2, ANKLE1, CASP2, GIPR, RSPH3, GSG1, ARSG, NUGGC, CFAP221, PROX2, KLRK1, CLN3, WTIP, GRM6,
EYA3, ADGRD2, PDK1, AEBP2, PABPC1P11, ADAMTSL3, STK3, TRAPPC2, CTC-281F24.3, NMNAT1, EEF1A1P34, TRIM72, GSTO2, ANAPC15, CNKSR3, RP1-76C18.1, SLC5A1, BTBD19, SAG, SSBP2, CRACR2A, ORC6, MARCKSL1P2, C4orf46, CATSPERB,
PROSER3, UGT2A1, FAM76A, ACSM3, SULT1B1, GUSBP2, MYCBPAP, ADNP, MIER1, TERF1, MOCOS, ZNF556, SLC14A2, WEE1, ANKRD36C, AC008072.1, LRRC2, FRK, DYNAP, MRPS17P1, CCNC, CXADR, GNRHR2, TMEM68, ACKR2
